propionyl-CoA metabolic process
Gallus gallus, Gene Ontology annotations

The chemical reactions and pathways involving propionyl-CoA.

Identifier: GO:1902858
Synonyms: propionyl-CoA metabolism
Parent terms: is a fatty-acyl-CoA metabolic process
Child terms with annotated genes: propionyl-CoA biosynthetic process (1)
Aspect: biological process
Evidence codes: IEA electronic annotation; ISS sequence or structural similarity

Genes annotated directly (1):
- NUDT19 (nudix hydrolase 19): involved in, ISS; IEA

Further genes annotated to more specific terms (1):
- ACAT1 (acetyl-CoA acetyltransferase 1)
